Organism: Homo sapiens
Source: miEAA, miRTarBase mature

microRNAs (19):
hsa-miR-1262, hsa-miR-186-5p, hsa-miR-30c-5p, hsa-miR-340-3p, hsa-miR-3613-3p, hsa-miR-3667-5p, hsa-miR-451b, hsa-miR-4696, hsa-miR-4701-3p, hsa-miR-515-5p, hsa-miR-519d-5p, hsa-miR-519e-5p, hsa-miR-548c-3p, hsa-miR-5695, hsa-miR-652-3p, hsa-miR-6736-5p, hsa-miR-6776-5p, hsa-miR-6827-3p, hsa-miR-769-3p

microRNA set: RPL32
